Organism: Homo sapiens
Source: DisGeNET, all sources
Class: Disease or Syndrome

Score below 0.1, mostly text-mined (29):
ALB, HLA-DRB1, TNF, CRP, TLR2, RBM45, ARSA, MKNK2, HLA-DQA1, HLA-DQB1, HRAS, IL2, IL6, CXCL8, IL10, ITGAM, KRAS, LAMC2, MMP9, MTHFR, MYO9B, ABCB1, TLR1, TLR4, TP53,
TTR, TBC1D9, IL21, IL23R

Disease: Pancolitis
UMLS: C0868908
